# CREATINE KINASE LEVELS

Organism: Homo sapiens
Source: Enrichr library GWAS Catalog 2025
Set type: genes mapped to variants associated with a trait
Resource: https://www.ebi.ac.uk/gwas

Genes (40):
SLITRK4, CD163, CPN1, SAMD4A, MRTFA, MYPN, PSMD3, ANO5, ZRANB1, SNX13, AKAP6, LILRB5, NFKBIA, SPANXN3, RFX6, ABRAXAS2, CSF1, SPATA31H1, PEPD, APOH, UBAP1, NEB, BIN1, VGLL2, ABO,
PSMA6, NMB, CAND2, GAB2, EBF1, SOCS3, CSF3, HBEGF, APOBEC1, IQGAP3, HORMAD2, GCKR, CNNM2, KLF5, BACH1
